# dyschromatosis symmetrica hereditaria

Organism: Rattus norvegicus
Source: Rat Genome Database disease ontology annotations
Evidence codes: ISO sequence orthology

A pigmentation disease characterized by progressively pigmented and depigmented macules, often mixed in a reticulate pattern, concentrated on the dorsal extremities.

Genes annotated directly (1):
- Adar (adenosine deaminase, RNA-specific): ISO from CTD; ISO from OMIM; ISO from ClinVar PMID:12916015; 2 more

Identifier: DOID:0060257
Synonyms: DSH; DSH1; Dyschromatosis Symmetrica Hereditaria 1; Familial reticulate acropigmentation of Dohi; RAD; reticulate acropigmentation of Dohi
Parent terms: is a pigmentation disease
